Organism: Homo sapiens
Source: Harmonizome dataset GO Biological Process Annotations
Set type: biological process
Association: gene-biological process associations from curated gene annotations
Measurement: association by literature curation

Genes (14):
- BRCA1 (BRCA1 DNA repair associated)
- BRCA2 (BRCA2 DNA repair associated)
- FOXM1 (forkhead box M1)
- HIPK2 (homeodomain interacting protein kinase 2)
- ING4 (inhibitor of growth family member 4)
- KAT5 (lysine acetyltransferase 5)
- MAD2L2 (mitotic arrest deficient 2 like 2)
- MUC1 (mucin 1, cell surface associated)
- RPS6KA6 (ribosomal protein S6 kinase A6)
- SP100 (SP100 nuclear body protein)
- TFAP4 (transcription factor AP-4)
- TP53 (tumor protein p53)
- TP63 (tumor protein p63)
- TP73 (tumor protein p73)

Gene list: dna damage response, signal transduction resulting in transcription
A cascade of processes initiated in response to the detection of DNA damage, and resulting in the induction of transcription. (Gene Ontology, GO_0042772)
Link: http://amigo.geneontology.org/amigo/term/GO:0042772
